Triatoma dimidiata: curated Gene Ontology annotations
Source: UniProt-GOA
Evidence codes: IDA direct assay

hematophagy (biological process, GO:0140106)
- D1MWE7 (Dimiconin): involved in, IDA PMID:22771751

venom-mediated suppression of blood coagulation, intrinsic pathway (biological process, GO:0140184)
- D1MWE7: involved in, IDA PMID:22771751
